Flurbiprofen
Homo sapiens, Harmonizome dataset DrugBank Drug Targets

A fluorobiphenyl that has formula C15H13FO2. (Chemical Entities of Biological Interest Ontology, CHEBI_5130)

Link: http://www.drugbank.ca/drugs/DB00712
Set type: drug
Association: protein-drug associations by manual literature curation
Measurement: association by literature curation

Genes (10):
ABCC4, ALB, PTGS1, PTGS2, SLC22A6, UGT1A1, UGT1A3, UGT1A9, UGT2B4, UGT2B7
